Regulator: RORA (RAR related orphan receptor A)
Species: Homo sapiens
Database: RegNetwork

Targets (671):
ARID2, HOXD4, FUT4, DGAT1, PNRC1, OARD1, RAB30, DPY19L1, CPLX2, CELF2, IRAG1, FMNL1, MRPL27, CUZD1, PCDH12, CNTN1, MIR196B, SNORA63, EFHD2, KIF24, SNX13, SLF1, ARHGAP30, B3GALT2, ZNF574,
PROCA1, ATP5MC3, CEP126, PPIP5K1, PSMG3-AS1, NCOA2, NSUN6, HOTTIP, FAM50A, LRRC10B, PIP5K1C, LMO3, MCEE, BAZ2B, COPS5, NECTIN3, BCL2A1, DPYSL3, MACROD2, HAND1, KIRREL3, RHOJ, IKZF4, S100A4, LINC01089,
WDR20, MIR1248, ASTN2, LRRC20, MIR128-2, CASC8, HCN1, NFIA, IRAK1, CXCL16, GLA, RARG, NSDHL, MIR4289, MIR181A2HG, DRGX, ANP32AP1, MLEC, MPC2, MINAR2, ZRANB2, APOA5, BCL6, NEFH, MIR488,
ANKRD40, CHMP2B, HOXC4, ONECUT2, LINC00671, TMEM200B, NRG1, MSMP, DCUN1D4, ADAMTS6, ZIC5, CUTA, ETFDH, USP19, LINC00882, MIR495, UFD1, CTBS, LEO1, ANKRD2, MRPS6, PRDM6, STRIP2, NBAT1, WDR81,
THY1, KRT9, IRF2BPL, LGALS8, NECTIN1, GABRA3, STXBP2, FBXL20, CFAP97D1, FOXD4, PPP5C, TIMM8B, KIAA1217, MROH6, HOXA-AS3, TXNDC12, KAT2B, RMND5A, CHST2, MIR124-1, PCDHGB8P, LINC01116, CTTNBP2NL, PNRC2, MIR4518,
CEPT1, NUDT6, MAST4, SAMD4A, FOXD4L4, PNPLA6, LCA5, MYO1B, NDST1, SLC5A3, ALOX12-AS1, NME2, POU6F2-AS1, ZBTB20, ERCC6, TXNRD1, ADRB2, KIF3C, PTGDR, HOXD8, ATPAF2, RIMS2, GMFG, MAPKBP1, MYOD1,
DBP, NRL, MIR4270, GJA1, DLG3, DIP2C, PHF6, RBM22, ERRFI1, PARGP1, WNT16, MOXD2P, PEA15, ATP6AP2, CDC42EP3, MIEF1, CSMD3, ABCA10, CX3CL1, ARF1, SPATA12, SEZ6, AP1G2, IFT57, BOK,
STRAP, SNORD9, MIR2355, SLC31A2, RBM47, TUBA1B, MIR3661, MIR4800, MED1, STAG1, SH3KBP1, RRAS, ATP1A4, C8orf34, MPP2, SEC24B-AS1, IL17RE, ADCY1, ATP5PD, PRAM1, VARS1, IL17F, RAD54B, DCUN1D3, SLC25A22,
BHMT, MIR543, TNNC1, MRPL57, UBR5, PPARG, ATP5MF, CLIP1, CLCNKB, FSCN2, LNX1-AS2, NOMO3, PSMC5, THUMPD3-AS1, DUSP6, STKLD1, CREM, TBCB, LFNG, CAMTA1, GPRASP3, DDC, TAFA1, LINC01003, SCX,
NR1D1, EP300, PLEKHG4, SCGB3A1, MIR4729, UCK2, GCNA, SESN1, LOC285074, DNAJC11, MIR3198-2, REST, PHEX-AS1, SNORA66, AP4S1, HIVEP2, LOC541473, CITED1, HTR5A-AS1, ZFP92, NOL4, NRP2, NTN1, CRYGD, ATP2C1,
AKT1S1, BOLA3-DT, MIR124-1HG, NDUFS1, STX16, PRSS56, MGARP, ATP5MC1, DALRD3, STARD3, POMGNT1, COQ10A, SOX15, DUSP5, KCNS2, MIR494, CLEC1B, FAM13B, FGF1, FBXL9P, SDR16C5, MTRR, ZFHX4, HOTAIR, STX16-NPEPL1,
FKBP6, TAP1, PANK2, PPT2, LINC01133, CAMK2N2, HOXA9, EFNA2, GK, SLA, FGF16, LINC02911, NOL4L-DT, LOC100128531, PFN1, LIMA1, SLC8A3, PI4KAP2, PCDHGA12, MIR9-2, UBE2R2, CBFA2T2, MIR718, MIR191, MIR4254,
TP53BP2, PLXDC1, BEST1, LINC00507, CHRNA3, PRR5L, EGFLAM, UNC5B, IRX5, SKIL, HECW1, CDK16, NETO1, MIR4659A, CSTL1, MIR3936HG, CCDC167, LOC729970, NHSL1-AS1, LINC00520, PRORP, ADGRB2, ZSCAN29, IL1RAPL1, FOXD4L6,
ZNF260, MIR711, CAMTA2, FLJ40288, TET2, ANGPT1, LINC01098, IL23R, MIR3652, NOL4L, SCARNA11, IDH3A, OLFML3, P2RY10, USP53, CHST7, ZNF296, CSH1, TSPAN16, SMG7-AS1, PDGFRL, NAV1, KLHL13, NCOR1, PACS1,
FAM181B, LOC100129034, SLTM, ACSL4, BHLHE22, SLAIN1, KLHDC2, KHDRBS2, AIFM3, CAMK2B, A1CF, TMEM147-AS1, SCML1, AFG3L2, LMO1, SLAMF8, SNORA81, LOC100506100, HIC2, ARHGAP32, SEMA4D, NME1, C17orf107, B4GALT6, JMJD1C,
DHX8, TNRC6B, ZNF609, OBI1, SCRT1, TMPRSS3, ATP5F1A, PABIR3, ARHGEF4, DNAJB14, ETV4, TRAPPC2, SIX3, TMEM131L, FAM13C, HEBP2, PIN1P1, MEI1, ATP5MF-PTCD1, MIR148B, ABCD1, PXDC1, UBQLN1, EXOC6, SRGAP3,
DUOXA1, ABHD17A, DLG2, CDH23, FRMD5, IDH1-AS1, IQCB1, RAPH1, ARIH1, PTGR3, SNORA4, MIR4279, WNT2, CCDC83, NPY4R, URGCP-MRPS24, RS1, MRPL42P5, MIR1193, AP2A2, METTL24, SLC22A6, ZXDC, CNPPD1, JUN-DT,
SNORD2, SILC1, ZNRF3, MIR548G, TSC22D3, SLAMF7, CCDC141, SHANK1, CAVIN4, HSF5, MAP1B, PCOLCE, OR52N4, OSGEP, TXNDC16, CXXC4, GOT1, SERPINB12, CLRN1-AS1, AAR2, CNTROB, RFX7, PRDM16-DT, PCDH20, VWA8-AS1,
MICAL2, HSP90B1, LIMCH1, RSPH6A, KRT2, PROX1, RIT1, XYLT1, TMC5, NPSR1, HEY2, LINC02817, MIR4795, CAHM, KCNK4, CDH26, ESRRG, PARP6, DTX3, GALNTL6, FAM217B, RBFOX1, ZNF142, DAAM1, MPRIP,
SENCR, LRRC73, DIO2-AS1, PTCHD1, MIR183, LINC01548, TNNI2, PTAR1, FLJ42351, MIR206, TPI1, LIPM, DAOA, RXFP4, MIR4488, S100A5, NOS1AP, NMT2, CPEB3, E2F1, ASIC2, MIR608, ITGAX, RGS16, PITX2,
MLN, E2F3, ZNRF3-AS1, DRC3, SLC52A2, WDFY3, LINC03122, TKFC, SPOCK2, IKZF3, CEP112, MAPKAPK2, ZDHHC21, CNN3, MIR425, RAB41, NOMO2, MIR3622B, NTNG2, AMOTL2, TOMM7, SPATA22, SDHB, SMARCD3, KPNA2,
SLC4A2, INTS3, RORA, APCS, NSFP1, BRSK2, ZNF32-AS3, PPP2R2B, NKAPD1, NDUFA5, PSMC3IP, GUCY2F, SSTR2, RLIG1, LMNB1, DUSP3, GUCA1B, TMEM212, NPAS2, TCF20, RALGPS2, SYBU, OR51B5, BAIAP2-DT, GRIK3,
NOS3, IGF2-AS, OR4X1, SEPTIN11, MIR2116, FLI1, VAV3-AS1, GPM6A, TECPR2, GABARAPL1, PIPOX, HOXC11, IL17A, GPR33, MIR3926-2, NOMO1, SEMA4G, CSF3R, CNTRL, AP1G1, PARG, ARHGEF25, ESRRB, CHD8, TTLL7,
NCF4, BLCAP, PLD1, DCAF11, CIAO2B, SORBS3, BMAL1, BBOF1, CLUH, RPL19P12, MIR96, CD99L2, GRAMD1C, MIR198, RBBP7, KCTD11, MRLN, URGCP, SORCS1, PPT2-EGFL8, TMEM151A, SLIT2, CACNB2, NAA50, ORC4,
FOXD4L5, MARCO, ZBTB7B, MIR208A, ZKSCAN3, LMBRD2, KANSL1, KLK15, IRAK4, SOCS2, KCTD2, MTUS1, TULP3, SP6, MIR10B, FSBP, PIM1, BHLHE40, HR, NELL2, TPM3, PDE4A, C9orf85, ZNF394, SPRR2C,
TMEM256-PLSCR3, NR0B1, EIF4A2, CFAP92, TANC2, GRIA1, KIAA0586, TMEM256, CAVIN3, VAC14-AS1, RNF14, AZIN2, PEG3-AS1, FAM117A, FAM91A1, GJB6, DEPDC5, SYNGR1, MEDAG, BNIPL, MIR4759, SNHG28, TMEM236, MYO3B, RGS22,
PTRH2, MYCN, DTNA, CCM2L, GPR37, PHKA2, SMIM3, TLE4, MTUS2, BMP7, GH2, LINC00254, TTL, IQCH-AS1, SYNPR, WDR49, KCNMB2, SPSB3, ADCY5, EPB41, CTXN2
